# TG(22:5(4Z,7Z,10Z,13Z,16Z)/16:1(9Z)/22:5(7Z,10Z,13Z,16Z,19Z))

Organism: Homo sapiens
Source: Harmonizome dataset HMDB Metabolites of Enzymes
Set type: metabolite
Association: protein-metabolite associations by manual literature curation
Measurement: association by literature curation

Genes (34):
- APOA1 (apolipoprotein A1)
- APOA4 (apolipoprotein A4)
- APOA5 (apolipoprotein A5)
- APOB (apolipoprotein B)
- APOC3 (apolipoprotein C3)
- APOE (apolipoprotein E)
- CD36 (CD36 molecule (CD36 blood group))
- CEL (carboxyl ester lipase)
- CES1 (carboxylesterase 1)
- CETP (cholesteryl ester transfer protein)
- CPT1A (carnitine palmitoyltransferase 1A)
- CPT1B (carnitine palmitoyltransferase 1B)
- CPT2 (carnitine palmitoyltransferase 2)
- DGAT1 (diacylglycerol O-acyltransferase 1)
- DGAT2 (diacylglycerol O-acyltransferase 2)
- LIPA (lipase A, lysosomal acid type)
- LIPC (lipase C, hepatic type)
- LIPE (lipase E, hormone sensitive type)
- LIPF (lipase F, gastric type)
- LIPG (lipase G, endothelial type)
- LPL (lipoprotein lipase)
- MGLL (monoglyceride lipase)
- MOGAT1 (monoacylglycerol O-acyltransferase 1)
- MOGAT2 (monoacylglycerol O-acyltransferase 2)
- MOGAT3 (monoacylglycerol O-acyltransferase 3)
- MTTP (microsomal triglyceride transfer protein)
- P4HB (prolyl 4-hydroxylase subunit beta)
- PLB1 (phospholipase B1)
- PNLIP (pancreatic lipase)
- PNLIPRP1 (pancreatic lipase related protein 1)
- PNLIPRP2 (pancreatic lipase related protein 2 (gene/pseudogene))
- PNPLA3 (patatin like domain 3, 1-acylglycerol-3-phosphate O-acyltransferase)
- PNPLA4 (patatin like domain 4, phospholipase and triacylglycerol lipase)
- SLC27A1 (solute carrier family 27 member 1)

Link: http://www.hmdb.ca/metabolites/HMDB54978
